# succinate-CoA ligase (GDP-forming) activity

Organism: Xenopus laevis
Source: Gene Ontology annotations
Aspect: molecular function
Evidence codes: IEA electronic annotation

Catalysis of the reaction: GTP + succinate + CoA = GDP + succinyl-CoA + phosphate.

Genes annotated directly (3):
- suclg1.L (succinate-CoA ligase, alpha subunit L homeolog): enables, IEA
- suclg1.S (succinate-CoA ligase, alpha subunit S homeolog): enables, IEA
- suclg2.L (succinate-CoA ligase, GDP-forming, beta subunit L homeolog): enables, IEA

Identifier: GO:0004776
Parent terms: is a succinate-CoA ligase activity
